GO term: amino acid catabolic process
Species: Xenopus tropicalis
Database: Gene Ontology annotations
Description: The chemical reactions and pathways resulting in the breakdown of amino acids, organic acids containing one or more amino substituents.
Identifier: GO:0009063
Synonyms: amino acid breakdown; amino acid catabolism; amino acid degradation; cellular amino acid catabolic process
Parent terms: is a amino acid metabolic process; is a catabolic process
Child terms with annotated genes: L-arginine catabolic process (1); L-asparagine catabolic process (3); L-aspartate catabolic process (1); L-glutamate catabolic process (1); L-glutamine catabolic process (2); glycine catabolic process (5); L-histidine catabolic process (5); L-phenylalanine catabolic process (6); L-proline catabolic process (3); L-serine catabolic process (3); L-threonine catabolic process (5); L-tryptophan catabolic process (6); L-tyrosine catabolic process (4); branched-chain amino acid catabolic process (15); GABA catabolic process (2); L-cysteine catabolic process (1); L-lysine catabolic process (2); D-amino acid catabolic process (2); L-alanine catabolic process (3); L-homocysteine catabolic process (1)
Aspect: biological process
Evidence codes: IBA biological aspect of ancestor

Genes annotated directly (2):
- il4i1 (interleukin 4 induced 1): involved in, IBA
- LOC100496394 (L-amino-acid oxidase): involved in, IBA

Further genes annotated to more specific terms (64):
aass, abat, acmsd, agxt2, aldh5a1, aldh6a1, amdhd1, amt, aspg, asrgl1, bcat1, bcat2, bckdha, bckdhb, blmh, cdo1, dao, dbt, ddo, dmgdh, fah, gcat, gcsh, gldc, gls,
gls2, glud1, got2, gpt, gpt2, gstz1, haao, hal, hal.2, hdc, hgd, hibadh, hibch, hmgcl, hmgcll1, hpd, hpd-like.2, ido2, ivd, kmo, kynu, LOC100486129, LOC100497391, mccc2, oat,
pah, pipox, prodh, prodh2, sardh, sds, sdsl, slc25a44, tat, tdh, tdo2, uroc1, XB5822195, XB5906919
